Zfp516
Mus musculus, miEAA, miRTarBase mature

microRNAs (9):
- mmu-miR-324-3p
- mmu-miR-329-3p
- mmu-miR-335-3p
- mmu-miR-362-3p
- mmu-miR-466f-3p
- mmu-miR-466i-3p
- mmu-miR-467f
- mmu-miR-669f-3p
- mmu-miR-677-5p
